# multinucleated neurons, anhydramnios, renal dysplasia, cerebellar hypoplasia and hydranencephaly

Organism: Homo sapiens
Source: Alliance of Genome Resources disease annotations
Evidence codes: IAGP association of genotype and phenotype; IEA electronic annotation

A syndrome that is characterized by severe hydranencephaly with almost complete absence of the cerebral hemispheres, which are replaced by fluid, relative preservation of the posterior fossa structures, and renal dysplasia or agenesis and has material basis in autosomal recessive homozygous mutation in the CEP55 gene on chromosome 10q23.

Associated genes (1):
- CEP55 (centrosomal protein 55): implicated via orthology, IEA based on cep55l (Dre) | implicated, IAGP

Identifier: DOID:0080327
Synonyms: hydranencephaly with renal aplasia-dysplasia; MARCH; MULTINUCLEATED NEURONS-ANHYDRAMNIOS-RENAL DYSPLASIA-CEREBELLAR HYPOPLASIA-HYDRANENCEPHALY SYNDROME
Parent terms: is a autosomal recessive disease; is a syndrome; is a hydranencephaly; is a kidney disease
